# hsa-miR-624-5p

Organism: Homo sapiens
Source: ENCORI (starBase), predicted sites supported by Argonaute CLIP-seq

Targets (242):
AC008575.1, AC008758.1, AC098850.3, ADAM19, ADCY6, ADRB1, AHCTF1, AHI1, AKAP10, AKAP12, ALCAM, ANKRD52, ARF1, ARHGAP12, ARHGAP35, ARHGAP5, ARL4A, ARL5A, ARL6IP5, ATOSB, ATP6V1D, BMP2K, BRPF1, BTF3L4, C5orf15,
C6orf62, CALD1, CALHM2, CAPRIN1, CASP3, CCDC144A, CCL2, CD47, CD69, CD9, CDC42EP3, CDH10, CDH2, CELSR2, CFL2, CHD8, CLCN5, CNEP1R1, COLEC12, CPNE1, CSNK1G3, CTNNB1, DBNDD2, DCAF16, DCBLD2,
DDX52, DERL2, DIPK2A, DOCK5, DUS2, DUSP5, ECT2, EEA1, EIF2AK2, ELOVL5, ENDOD1, EPC1, EPHA3, ESYT1, F3, FAM13B, FERRY3, FOXP1, FRS2, GALNT7, GATA6, GDI1, GJC1, GNL3, GOLT1B,
GRPEL2, GSK3B, GTF3C4, H3-3B, HACD2, HELLS, HIPK1, HIPK2, HIVEP2, HMGN1, HMGXB4, HSDL1, HSPA13, IDI1, IGF2BP3, ILK, ITGAV, IVNS1ABP, KAT7, KBTBD8, KDM1B, KLHL23, KLHL28, KMT2C, LCP1,
LIF, LMTK2, LPIN2, LSM12, LUC7L3, MAGI2, MAP3K1, MAP3K2, MAX, MCAM, MCF2L, MET, MGAT4A, MICAL2, MOAP1, MON2, MRPL35, MSANTD4, MSI2, MYO6, NAA30, NAPEPLD, NFE2L2, NFKBIA, NKAPD1,
NOTCH2, NRIP1, NUCKS1, NUP155, NXT2, ONECUT2, PAG1, PALB2, PALLD, PAWR, PAX9, PEAK1, PEBP1, PIK3CB, PIK3R3, PLA2G15, PNISR, PODN, PPM1A, PRELID3B, PRMT6, PRUNE2, PSD3, PTGS2, PTPN21,
PTPRF, RAB11FIP1, RALGAPA1, RAMAC, RAP1GDS1, RASA2, RBFOX2, RBM17, RELCH, RETREG3, RNF111, RNF14, RNF141, RNF19A, RNMT, RPL14, RREB1, SAT1, SDC4, SDCBP, SEC23B, SENP2, SERINC1, SFT2D1, SH3KBP1,
SIRT1, SIX4, SKP1, SLBP, SLC12A2, SLC20A2, SLC23A2, SLC25A12, SLC35B2, SLC40A1, SLC7A11, SLF1, SMARCA1, SMARCA5, SOCS5, SOWAHC, SOX5, SOX6, SPIRE1, SPPL3, SREK1, SRP19, SSR2, STK24, STK26,
STK38, STK4, STMP1, SUSD6, SYS1-DBNDD2, TAOK1, TBL1XR1, TFAP2A, TFPI, TFRC, TLE5, TMED4, TMEM135, TMEM33, TMUB2, TNFRSF11B, TNKS, TNRC6A, TNRC6B, TOR3A, TSC1, UAP1, VHL, VMA21, VPS26B,
WDR26, ZBED11, ZC3H14, ZCCHC14, ZDHHC20, ZDHHC21, ZFHX3, ZFX, ZNF264, ZNF502, ZNF532, ZNF609, ZNF675, ZNF704, ZNF709, ZNF738, ZNF800
